Organism: Homo sapiens
Source: Alliance of Genome Resources disease annotations
Evidence codes: IEP expression pattern

Associated genes (1):
- BUB1B (BUB1 mitotic checkpoint serine/threonine kinase B): marker, IEP PMID:20204288

Disease: tongue carcinoma
A tongue cancer that derives from epithelial cells that cover the surface of the tongue.
Identifier: DOID:0080641
Parent terms: is a carcinoma; is a tongue cancer
